decreased re-entry into mitotic cell cycle during recovery from stationary phase
Schizosaccharomyces pombe, PomBase single-locus phenotype annotations

A cellular process phenotype in which the occurrence of re-entry into the mitotic cell cycle is decreased when the cell is in a population that has been in stationary phase and is then placed in conditions that allow recovery.

Identifier: FYPO:0003340
Synonyms: decreased re-entry into mitotic cell cycle following growth to stationary phase; reduced re-entry into mitotic cell cycle during recovery from stationary phase
Parent terms: is a regulation phenotype

Genes whose perturbation gives this phenotype (3):
- cbp1 (ARS-binding protein Cbp1): cbp1delta (deletion, cell growth assay) PMID:40132111
- mkh1 (MEK kinase (MEKK) Mkh1): mkh1delta (deletion, cell growth assay) PMID:9199286
- pmk1 (MAP kinase Pmk1): pmk1delta (deletion, cell growth assay) PMID:8943330
